Organism: Homo sapiens
Source: singleCellBase
Tissue: Testicle

Markers, PMID 30726734 (1):
- DDX4 (DEAD-box helicase 4)

Cell type: Spg, Testicle
Papers: The Neonatal and Adult Human Testis Defined at the Single-Cell Level
